SERPINB13 (Homo sapiens): relations recorded in curated interaction databases

SERPINB13 interacts with ACAD9 (IntAct/BioGRID) [PMID 28514442, 33961781]; ADD2 (IntAct/BioGRID) [PMID 28514442, 33961781]; ADH1C (BioGRID) [PMID 33961781]; AGPAT1 (BioGRID) [PMID 33961781]; AKT1S1 (BIND) [PMID 15829968]; ANXA9 (BioGRID) [PMID 33961781]; APOA1 (BIND) [PMID 15829968]; ATM (BIND) [PMID 15829968]; ATP6AP2 (BioGRID) [PMID 33961781]; BAX (BIND) [PMID 15829968]; BBC3 (BIND) [PMID 15829968]; BCCIP (BIND) [PMID 15829968]; BCL3 (BIND) [PMID 15829968]; BIRC2 (BIND) [PMID 15829968]; BIRC3 (BIND) [PMID 15829968]; BLVRB (BIND) [PMID 15829968]; BRAP (IntAct/BioGRID) [PMID 28514442, 33961781]; BSDC1 (IntAct/BioGRID) [PMID 28514442, 33961781]; BTRC (BIND) [PMID 15829968]; C18orf21 (BioGRID) [PMID 33961781]; C1orf198 (IntAct/BioGRID) [PMID 28514442, 33961781]; C1orf35 (BioGRID) [PMID 33961781]; C9orf78 (IntAct/BioGRID) [PMID 28514442]; CCNC (BioGRID) [PMID 33961781]; CCND1 (BIND) [PMID 15829968].
SERPINB13 interacts with CCR1 (BioGRID) [PMID 33961781]; CD209 (BIND) [PMID 15829968]; CD82 (BIND) [PMID 15829968]; CDC42EP5 (BIND) [PMID 15829968]; CDK1 (BIND) [PMID 15829968]; CERS3 (BioGRID) [PMID 33961781]; CHST10 (BioGRID) [PMID 33961781]; CNOT3 (BIND) [PMID 15829968]; CSGALNACT1 (BioGRID) [PMID 33961781]; CSTF3 (BIND) [PMID 15829968]; CTSB (HPRD) [PMID 10512713]; CTSD (BIND) [PMID 15829968]; CTSG (HPRD) [PMID 12504904]; CTSK (HPRD) [PMID 12504904]; CTSL (HPRD) [PMID 12504904]; CYTH2 (BIND) [PMID 15829968]; DDB2 (BIND) [PMID 15829968]; DLG2 (BIND/IntAct/BioGRID) [PMID 15829968, 32296183]; DPP9 (BIND) [PMID 15829968]; EGR2 (BIND) [PMID 15829968]; EHD1 (BIND) [PMID 15829968]; EIF2B1 (BioGRID) [PMID 26344197]; ELANE (HPRD) [PMID 10512713]; ERCC1 (BIND) [PMID 15829968]; ERCC2 (BIND) [PMID 15829968].
SERPINB13 interacts with ERP27 (BioGRID) [PMID 33961781]; FAS (BIND) [PMID 15829968]; FCF1 (BioGRID) [PMID 33961781]; FGF4 (BIND) [PMID 15829968]; FLI1 (BIND) [PMID 15829968]; FLRT1 (BIND) [PMID 15829968]; FNDC5 (BioGRID) [PMID 33961781]; FOS (BioGRID) [PMID 33961781]; FOSB (BIND) [PMID 15829968]; FOSL1 (BIND) [PMID 15829968]; FOXN3 (BioGRID) [PMID 33961781]; FRMD1 (BioGRID) [PMID 33961781]; FSTL1 (BioGRID) [PMID 33961781]; FTH1 (BioGRID) [PMID 33961781]; FUT3 (BIND) [PMID 15829968]; FZD8 (BIND) [PMID 15829968]; GABARAPL1 (IntAct) [PMID 20562859]; GABPA (BioGRID) [PMID 33961781]; GAL (BIND) [PMID 15829968]; GDF15 (BIND) [PMID 15829968]; GDF5 (IntAct/BioGRID) [PMID 28514442, 33961781]; GIPC1 (BIND) [PMID 15829968]; GLMP (IntAct/BioGRID) [PMID 28514442]; GMCL1 (BioGRID) [PMID 26186194, 33961781]; GOLGA2 (BioGRID) [PMID 33961781].
SERPINB13 interacts with GPI (BIND) [PMID 15829968]; GRID1 (BIND) [PMID 15829968]; GSTP1 (BIND) [PMID 15829968]; GTF2H1 (BIND) [PMID 15829968]; HBB (BIND) [PMID 15829968]; HBE1 (BIND) [PMID 15829968]; HIGD1A (IntAct/BioGRID) [PMID 28514442, 33961781]; HPSE2 (BIND) [PMID 15829968]; HSPA1A (BioGRID) [PMID 32687490]; HSPA1B (BioGRID) [PMID 32687490]; HSPA7 (BioGRID) [PMID 32687490]; ICAM1 (BIND) [PMID 15829968]; IER2 (BIND) [PMID 15829968]; IGF2 (BIND) [PMID 15829968]; IGF2-AS (BIND) [PMID 15829968]; IL11 (BIND) [PMID 15829968]; INSR (BIND) [PMID 15829968]; IQUB (BioGRID) [PMID 33961781]; JMJD1C (BIND) [PMID 15829968]; JUNB (BIND) [PMID 15829968]; JUND (BIND) [PMID 15829968]; KCNJ14 (BIND) [PMID 15829968]; KHDC4 (BioGRID) [PMID 33961781]; KLHL11 (BioGRID) [PMID 33961781]; KLK3 (BIND) [PMID 15829968].
SERPINB13 interacts with LENG1 (BIND) [PMID 15829968]; LENG8 (BIND) [PMID 15829968]; LENG9 (BIND) [PMID 15829968]; LIG1 (BIND) [PMID 15829968]; LMNB2 (BIND) [PMID 15829968]; LMO1 (BIND) [PMID 15829968]; MBNL1 (BioGRID) [PMID 33961781]; MEN1 (BIND) [PMID 15829968]; MINDY3 (BIND) [PMID 15829968]; MKI67 (BIND) [PMID 15829968]; MMP1 (BIND) [PMID 15829968]; MOGAT3 (BioGRID) [PMID 33961781]; MRPL23 (BIND) [PMID 15829968]; MXI1 (BIND) [PMID 15829968]; MYADM (BIND) [PMID 15829968]; MYEF2 (BioGRID) [PMID 35831314]; NCAM1 (BIND) [PMID 15829968]; NCOA4 (BIND) [PMID 15829968]; NCOA6 (BioGRID) [PMID 35831314]; NDUFA3 (BIND) [PMID 15829968]; NFKB1 (BIND) [PMID 15829968]; NFKB2 (BIND) [PMID 15829968]; NOC3L (BIND) [PMID 15829968]; NPSR1 (BioGRID) [PMID 33961781]; NR2F6 (BIND) [PMID 15829968].
SERPINB13 interacts with NUDT3 (BioGRID) [PMID 33961781]; NUP98 (BIND) [PMID 15829968]; OAZ1 (BIND) [PMID 15829968]; ONECUT1 (IntAct/BioGRID) [PMID 28514442, 33961781]; OR2A4 (BioGRID) [PMID 33961781]; PC (BIND) [PMID 15829968]; PCP4 (BioGRID) [PMID 33961781]; PEMT (BioGRID) [PMID 33961781]; PFKP (BIND) [PMID 15829968]; PHF11 (BioGRID) [PMID 33961781]; PHF8 (BioGRID) [PMID 33961781]; PI4KA (IntAct/BioGRID) [PMID 28514442]; PI4KAP1 (BioGRID) [PMID 33961781]; PIGT (BioGRID) [PMID 33961781]; PIK3AP1 (BIND) [PMID 15829968]; PIN1 (BIND) [PMID 15829968]; PINK1 (BioGRID) [PMID 33961781]; PLD5 (BioGRID) [PMID 33961781]; PLEKHB1 (BIND) [PMID 15829968]; PLG (HPRD) [PMID 10512713]; PNKP (BIND) [PMID 15829968]; POLR2L (BioGRID) [PMID 33961781]; PPP2R2B (BioGRID) [PMID 33961781]; PRCP (BIND) [PMID 15829968]; PRSS1 (HPRD) [PMID 10512713].
SERPINB13 interacts with PRTN3 (HPRD) [PMID 10512713]; PSMC4 (BIND) [PMID 15829968]; PYGM (BIND) [PMID 15829968]; QPCTL (BIND) [PMID 15829968]; RASGRP2 (BIND) [PMID 15829968]; RBL1 (BIND) [PMID 15829968]; RBM14 (IntAct/BioGRID) [PMID 28514442, 33961781]; RBM24 (IntAct/BioGRID) [PMID 26186194, 28514442, 33961781]; RELA (BIND) [PMID 15829968]; RET (BIND) [PMID 15829968]; RIPPLY3 (BioGRID) [PMID 33961781]; RNF115 (BioGRID) [PMID 33961781]; RNF34 (IntAct/BioGRID) [PMID 28514442, 33961781]; ROR1 (IntAct/BioGRID) [PMID 28514442, 33961781]; RPS9 (BIND) [PMID 15829968]; RRM1 (BIND) [PMID 15829968]; RUVBL1 (BIND) [PMID 15829968]; SARAF (BioGRID) [PMID 33961781]; SARS2 (BIND) [PMID 15829968]; SCN3B (BioGRID) [PMID 33961781]; SF1 (BIND) [PMID 15829968]; SGO2 (BioGRID) [PMID 26186194, 33961781]; SH3GLB1 (IntAct/BioGRID) [PMID 28514442]; SIGLEC12 (BIND) [PMID 15829968]; SLC1A2 (BIND) [PMID 15829968].
SERPINB13 interacts with SLC25A32 (BioGRID) [PMID 33961781]; SLC25A6 (BioGRID) [PMID 33961781]; SLC3A2 (BIND) [PMID 15829968]; SLC6A5 (BIND) [PMID 15829968]; SNCA (IntAct/BioGRID) [PMID 28514442, 33961781]; SNRPA (BIND) [PMID 15829968]; SNRPD2 (BIND) [PMID 15829968]; SOX2 (BioGRID) [PMID 34732716]; SPI1 (BIND) [PMID 15829968]; SPTBN4 (BIND) [PMID 15829968]; SRRT (BioGRID) [PMID 33961781]; SSUH2 (BioGRID) [PMID 33961781]; STK11 (BioGRID) [PMID 33961781]; STX17 (BioGRID) [PMID 33961781]; SYT8 (BIND) [PMID 15829968]; TASOR2 (BIND) [PMID 15829968]; TBC1D17 (BIND) [PMID 15829968]; TBC1D22B (IntAct/BioGRID) [PMID 28514442, 33961781]; TBXA2R (BIND) [PMID 15829968]; TCF7L2 (BIND) [PMID 15829968]; TCN1 (BIND) [PMID 15829968]; TEX14 (IntAct/BioGRID) [PMID 32707033]; TFPT (BIND) [PMID 15829968]; TGFB1 (BIND) [PMID 15829968]; TM9SF3 (BIND) [PMID 15829968].
SERPINB13 interacts with TMEM41B (BIND) [PMID 15829968]; TRIM5 (BIND) [PMID 15829968]; TRIM6 (BIND) [PMID 15829968]; TSEN34 (BIND) [PMID 15829968]; TSPAN32 (BIND) [PMID 15829968]; TTC4 (IntAct/BioGRID) [PMID 28514442, 33961781]; TTYH1 (BIND) [PMID 15829968]; UVRAG (BIND) [PMID 15829968]; VIM (BIND) [PMID 15829968]; WEE1 (BIND) [PMID 15829968]; WNK1 (IntAct/BioGRID) [PMID 28514442]; XAB2 (BIND) [PMID 15829968]; ZC3HC1 (BioGRID) [PMID 33961781]; ZDHHC19 (BioGRID) [PMID 33961781]; ZIC1 (IntAct/BioGRID) [PMID 28514442, 33961781]; ZNF302 (BIND) [PMID 15829968]; ZNF610 (BIND) [PMID 15829968]; ZNF613 (BIND) [PMID 15829968]; ZNF880 (BIND) [PMID 15829968]; ZPR1 (BIND) [PMID 15829968].